# Squamous cell carcinoma of vulva

Organism: Homo sapiens
Source: Enrichr library DisGeNET
Set type: genes associated with a disease
Resource: https://www.disgenet.org

Genes (18):
GPNMB, CDK1, PDPN, IL2, MMP12, EGFR, ROCK1, PTHLH, MIB1, CCNB1, TRBV20OR9-2, FGFR3, SEC14L2, HRAS, CD44, CCND1, TP53, CDKN2A
